Organism: Danio rerio
Source: Alliance of Genome Resources disease annotations
Evidence codes: IEA electronic annotation

Associated genes (1):
- cep57 (centrosomal protein 57): implicated via orthology, IEA based on CEP57 (Hsa)

Disease: mosaic variegated aneuploidy syndrome 2
A mosaic variegated aneuploidy syndrome that is characterized by slowly before and after birth and typically normal head size and that has material basis in homozygous or compound heterozygous mutation in the CEP57 gene on chromosome 11q21.
Identifier: DOID:0080142
Synonyms: CEP57-RELATED CONDITION; MVA2
Parent terms: is a autosomal recessive disease; is a mosaic variegated aneuploidy syndrome
